# TCF12 (transcription factor 12)

Organism: Homo sapiens
Source: ChEA3 tissue library, retina
Content: genes co-expressed with the factor in samples of this tissue

Co-expressed genes (300):
GABPB1, CCP110, MBTD1, NOL4, ZNF532, TP53BP1, UBE2Q2P2, ZKSCAN2, THOC1, ZNF286A, SMAD4, MYEF2, GOLGA6L9, ZSCAN29, DACH1, CTDSPL2, ANKRD10, MIB1, ZNF207, IREB2, PIAS1, ZSCAN2, RBM25, ADAMTS18, ZNF397,
ARGLU1, ARK2C, SMARCE1, TIA1, NKD1, YPEL1, PRPF39, LUC7L3, UHRF2, VPS13C, PRP4K, LUC7L, ZNF594, UBXN7, RP11-437B10.1, DLL4, KLF12, CNOT6, PUM2, INSM1, PPM1D, NSD3, DMTF1, RP11-382A20.3, SUPT20H,
PNISR, SF3B1, PAXBP1, CHRNB4, RBPJ, ZNF84, ZIC3, C2CD5, GOLGA2P7, H3-3A, ZC3H11A, CCNT2, PBRM1, CCDC14, TMTC4, SFPQ, CLK1, PCGF3, HNRNPDL, LIG3, TTC14, RSRC2, HNRNPH1, EPC2, RHBDL3,
SOS2, RRN3P1, DHX9, RFX7, SRSF11, SNAPC3, MEIS2, KIAA0753, POLI, ZNF300, SREK1, NAA16, LRRC37B, MEX3A, PARP6, DCTN5, MLLT10, SRSF5, CREBZF, SMARCAD1, MTF2, TCF4, PPP4R3A, HNRNPK, CEP95,
MTMR4, WDR48, PYGO1, ZNF781, CXXC4, SH2D7, SRSF1, HECTD2, EML4, SRSF10, RBBP6, SPG11, RP11-152F13.13, ZNF738, PDE7A, SOX4, RBM8A, EZH2, GPM6A, VASH2, NFYA, TOX3, SENP7, SPAST, CDH11,
FUBP1, NKTR, MMD, MEX3B, WSB1, NES, MSL1, HNRNPU, U2SURP, ZNF117, MAPK8, KMT5B, USP43, MAP3K7, WDR19, TMTC2, CDH20, OLIG2, KIAA0408, GSE1, RBM5, RCOR3, RP11-266L9.6, LYSMD4, TET3,
CNTNAP4, SESTD1, CREB1, PCNX4, DDX5, RPAIN, ARHGEF7, TAOK1, FBXO11, ZIC2, DCTN4, SMCHD1, MUM1, ASXL3, HP1BP3, SETBP1, TCERG1, NUDT21, ICE2, ZBTB18, KLHL23, FAN1, CTCF, SETD6, SORCS1,
NEUROD4, DDX17, BCLAF1, MATR3, ZNF154, BRD7, CBX1, HNRNPR, RP11-835E18.4, TRMT13, EPC1, DPY19L3, NCBP3, SIRT1, TRA2A, CEP170, POGZ, EIF4G2, ZNF559, FAM117B, FAM13B, ZFP1, CGGBP1, SOX2, SLC25A36,
ZNF711, PGAP1, ZNF833P, ZIC5, CHD2, C14orf39, ENO1P2, TNKS, CDK5R1, HMGB1, PHF20L1, CSPG4P10, ZNF318, NREP, ZSCAN9, HNRNPA3, PAFAH1B1, CRACD, FNBP4, MSL2, ERI2, RBBP4, ZNF559-ZNF177, ANAPC4, FAM76B,
LMNB1, RBM6, ATAD5, GTF2IP1, RBM26, ZFP62, PRDM1, SPIN1, OGA, PTPRO, TRIM24, MSI2, LRRN3, RAX, CCDC88A, YTHDC2, SEMA6D, NCAM1, SLC7A3, ZNF22, DET1, BACH2, AIF1L, NUDT11, RBMX,
UBR5, PTMA, SECISBP2, LRRC37A4P, KDM3A, NR2C2, EMSY, CELF1, FNBP1L, BTAF1, GRIK2, MACROH2A1, PCDH19, USP49, YTHDC1, PLP1, MAGI1, TCAF1, RELCH, ZC3H14, SETD5, AHSA2P, CENPV, VEZF1, KCTD3,
SUZ12P1, TRIM9, TRIM33, LDLRAD3, SP3, SRSF3, NINL, GTF2I, DPY19L2, MARCHF6, MED13L, CCAR1, RNF38, FARP1, CDH2, RBM17, AQR, MKS1, TARDBP, KIDINS220, LHX9, DNMT3B, PTPRZ1, CLK4, PAN3
